GO term: epicardium morphogenesis
Species: Homo sapiens
Database: Gene Ontology annotations
Description: The developmental process by which an epicardium is generated and organized.
Identifier: GO:1905223
Synonyms: heart epicardium morphogenesis; visceral serous pericardium of heart morphogenesis; visceral serous pericardium proper morphogenesis
Parent terms: is a anatomical structure morphogenesis
Aspect: biological process
Evidence codes: IEA electronic annotation; IMP mutant phenotype; ISS sequence or structural similarity

Genes annotated directly (2):
- ALPK2 (alpha kinase 2): involved in, IMP PMID:29888752
- TGFBR1 (transforming growth factor beta receptor 1): involved in, ISS; IEA
